PLCB3 (Homo sapiens): relations recorded in curated interaction databases

PLCB3 interacts with ADD1 (BioGRID) [PMID 35831314]; AGPAT3 (BioGRID) [PMID 33961781]; ANAPC16 (BioGRID) [PMID 33961781]; AP2S1 (BioGRID) [PMID 33961781]; ATP5PB (BioGRID) [PMID 33961781]; C8orf76 (BioGRID) [PMID 33961781]; CAB39L (BioGRID) [PMID 33961781]; CALM1 (HPRD) [PMID 12821674]; CALM2 (HPRD) [PMID 12821674]; CALM3 (HPRD) [PMID 12821674]; CAMK2B (HPRD) [PMID 11325525]; CAMK2G (HPRD) [PMID 11325525]; CAMSAP2 (BioGRID) [PMID 35831314]; CDH1 (BioGRID) [PMID 25468996]; CFTR (IntAct) [PMID 36012204]; CTNNA3 (BioGRID) [PMID 33961781]; CUL7 (BioGRID) [PMID 31343991]; DCAF6 (BioGRID) [PMID 36688959]; DMAP1 (BioGRID) [PMID 33961781]; DNAJC3 (BioGRID) [PMID 35831314]; EFL1 (BioGRID) [PMID 35831314]; EFTUD2 (BioGRID) [PMID 28515276]; ELOA (BioGRID) [PMID 35831314]; EZR (IntAct) [PMID 11285285]; FGFR1OP2 (BioGRID) [PMID 33961781].
PLCB3 interacts with FOXE1 (HPRD) [PMID 10748198]; FTL (BioGRID) [PMID 33961781]; GATAD2A (BioGRID) [PMID 33961781]; HAUS7 (BioGRID) [PMID 33961781]; HNRNPH3 (BioGRID) [PMID 35831314]; HRAS (BioGRID) [PMID 30639242]; IGFBP5 (BioGRID) [PMID 33961781]; JUNB (BioGRID) [PMID 33961781]; KCNE3 (BioGRID) [PMID 33961781]; KDM4B (BioGRID) [PMID 33961781]; KIFBP (BioGRID) [PMID 33961781]; KRAS (BioGRID) [PMID 30639242]; KRIT1 (BioGRID) [PMID 12821674]; LAMP1 (IntAct/BioGRID) [PMID 29568061]; LIN7C (BioGRID) [PMID 33961781]; LONP1 (BioGRID) [PMID 35831314]; LPAR2 (BioGRID) [PMID 15143197]; MAG (BioGRID) [PMID 33961781]; MILR1 (BioGRID) [PMID 33961781]; MND1 (BioGRID) [PMID 33961781]; MOV10 (BioGRID) [PMID 22658674]; MRPL38 (BioGRID) [PMID 33961781]; MRPS18C (BioGRID) [PMID 33961781]; NAA16 (BioGRID) [PMID 22939629]; NEDD1 (IntAct/BioGRID) [PMID 26496610].
PLCB3 interacts with NFIC (BioGRID) [PMID 35831314]; NHERF1 (IntAct/BioGRID) [PMID 11285285, 33961781]; NHERF2 (BioGRID/HPRD) [PMID 10748023, 33961781]; NSUN2 (BioGRID) [PMID 35831314]; NUDT5 (BioGRID) [PMID 35831314]; NXF1 (BioGRID) [PMID 22658674]; PARD3 (BIND/IntAct/HPRD) [PMID 15782111]; PARD6A (BIND/IntAct/HPRD) [PMID 15782111]; PKHD1 (HPRD) [PMID 15782111]; PLCG1 (BioGRID) [PMID 35831314]; POLR3K (BioGRID) [PMID 33961781]; PRKAR1A (BioGRID) [PMID 33961781, 35831314]; PRKG1 (HPRD) [PMID 11278298]; PRKG2 (HPRD) [PMID 11278298]; RAC1 (BioGRID) [PMID 31871319]; RAC2 (BioGRID) [PMID 31871319]; RAMAC (BioGRID) [PMID 33961781]; RGS12 (HPRD) [PMID 9651375]; RHOF (BioGRID) [PMID 31871319]; RNF123 (BioGRID) [PMID 29676528]; RNF31 (BioGRID) [PMID 33961781]; ROCK1 (BioGRID) [PMID 35831314]; ROCK2 (BioGRID) [PMID 35831314]; RPN2 (BioGRID) [PMID 36168628]; RYBP (BioGRID) [PMID 33961781].
PLCB3 interacts with SKP2 (BioGRID) [PMID 34237211]; SLC51A (BioGRID) [PMID 26496610]; SMYD3 (BioGRID) [PMID 26344197]; SNTA1 (IntAct/BioGRID) [PMID 18468998]; SNX27 (BioGRID) [PMID 34315543]; SORT1 (IntAct/BioGRID) [PMID 26496610]; SOX15 (BioGRID) [PMID 35831314]; SPC25 (BioGRID) [PMID 35831314]; SSB (BioGRID) [PMID 35831314]; STRN3 (BioGRID) [PMID 33961781]; SULT2B1 (BioGRID) [PMID 35831314]; SYNCRIP (IntAct/BioGRID) [PMID 26496610]; THUMPD3 (BioGRID) [PMID 35831314]; TLN1 (BioGRID) [PMID 35831314]; TMEM51 (BioGRID) [PMID 33961781]; TRIM67 (BioGRID) [PMID 36215168]; TRPC3 (HPRD) [PMID 15623527]; TRPM7 (BioGRID) [PMID 11941371]; TYW3 (BioGRID) [PMID 33961781]; UBA3 (BioGRID) [PMID 35831314]; VIRMA (BioGRID) [PMID 29507755]; XRCC5 (BioGRID) [PMID 22863883]; YTHDC1 (BioGRID) [PMID 34048709]; ZNF174 (BioGRID) [PMID 33961781].
PLCB3 is in a complex with CXCR2 (CORUM) [PMID 23544174]; LPAR2 (CORUM) [PMID 15143197]; NHERF1 (CORUM) [PMID 23544174]; NHERF2 (CORUM) [PMID 15143197]; PARD3 (CORUM) [PMID 15782111]; PARD6A (CORUM) [PMID 15782111]; PDZK1 (CORUM) [PMID 22528496]; SSTR1 (CORUM) [PMID 22528496]; SSTR2 (CORUM) [PMID 22528496]; SSTR3 (CORUM) [PMID 22528496]; SSTR4 (CORUM) [PMID 22528496]; SSTR5 (CORUM) [PMID 22528496].